Transcription factor: HOXB9 (homeobox B9)
Species: Homo sapiens
Database: ChEA3 tissue library, retina
Content: genes co-expressed with the factor in samples of this tissue

Co-expressed genes (300):
HOXB8, SPAG1, PHLDA1, STEAP1B, CBFB, TMEM71, STEAP1, PMAIP1, IL1RAPL1, ALX1, HES7, KLHL4, TMEM158, ASB1, AP1S1, FOSL1, GLRX3, GAR1, SPANXB1, CSF2, RP11-114H23.3, NKX2-5, ADK, BATF3, GTF2H3,
DUSP5, GSTO1, TOMM34, UAP1, TMEM233, RPL29P19, TWF1, SH2B3, CORO1C, TNNT1, PLEKHN1, ARPC5L, RECQL, SHMT2, PHLDA2, CFAP45, ITPKA, NIP7, COX7BP1, RPSAP52, MT1E, PTX3, RRS1, BZW1, SLCO1B3,
FTSJ1, RAN, YARS2, SMN1, AC093106.4, ADM5, KRTAP2-3, SERINC2, TAF13, IFNE, C12orf75, SERPINB8, IGKV1OR-2, NHERF2, FOXA1, TXN, RAB35, FOXB1, MZT1, RAP1BP1, UGCG, SLCO1B7, CENPN, IMPDH1P4, SPANXA1,
SPANXA2, CDKN2A, NKX3-2, MME, TMEM270, ULBP2, E2F7, FOXM1, MICOS10-NBL1, RP11-864G5.1, RAP1B, AC010878.3, FMNL1, STRAP, TIMM8A, S100A16, RP11-295P22.2, YY2, TK1, DCUN1D5, SDC1, AMIGO2, PFDN2, IL9RP3, TRMT6,
UBE2I, DMRT3, METAP2, PSMG1, DYRK3, RPL35P2, EIF5A, CPA3, MED10, RP11-1070B7.2, TXNRD1, PTGES3, SPANXD, KCTD5, SLC25A3, SPANXN3, NTF6B, RP11-778J16.2, SPANXN4, RP11-125O5.2, NRGN, EFHD2, OR51B4, CDK17, ABBA01000934.1,
AOX1, ANKRD1, CST2, G0S2, SAE1, TFDP1, LCE3D, LCE2A, ANXA2, VPS26A, OR51B5, SH2D5, POP1, BMAL2, NMT2, SLC1A5, KPRP, PTGER4, MRPL51, NLRP10, ADORA2B, IER5, ATP5F1AP1, ARL4C, IL1B,
FUBP3, PNP, ITGAE, FHL2, RPS9P1, LCE3A, CDC42, PA2G4, TMEM156, IFNWP19, HERC4, CLIC1, RACGAP1, CPOX, CYP2C60P, APOBEC3B, HOXA3, YBX1P1, CPNE7, PLAUR, S100A3, NLRP3, RASA3, HOXC8, RP11-545J16.1,
IKBIP, XPOT, WDR4, IGKV1OR-3, ISG15, TNFRSF12A, MAT1A, RP11-1079J22.1, ATF1, EBNA1BP2, ZBED1P1, FADD, VN1R92P, CKLF-CMTM1, SLAMF7, RPL6P27, SZRD1, ZYG11AP1, SLCO1B1, XKR3, CCNJL, CAMK1G, RP11-598D12.4, CEP55, NIBAN2,
ADISSP, DEFB103B, SH2D1B, REXO2, DYNLT4, TPBG, RP11-195C7.3, SRF, IKBKGP1, LCP1, DEFB103A, CTB-60B18.6, PCNPP3, MRPS10, NUDT15, UBE2FP1, NPM1P9, PCLAF, NOP2, PRR11, NXPH4, MT2A, EIF6, LA16C-13E4.3, KRTAP1-5,
EEF1B2P6, M6PR, LCE1E, THOC6, SNRPB, EIF2S2, HSF2BP, CDKN3, DHFRP1, EVA1A, RP2, INHBA, RP11-396M11.1, WDR77, LRRC8E, ELMO3, DTYMK, RP11-29H23.5, MICB, ARPC1B, ALYREF, STK17A, PSMD2, CD59, TPD52L2,
GGH, ATP8B1, KRT10, GPR176, CDK2, PPM1F, NIFKP3, CTC-281F24.5, STBD1, FST, GS1-393G12.13, CD58, PLIN3, HYI, FHOD1, STX1A, AP1M2, NUP37, TWIST2, RP11-370I10.4, SMAGP, HMGA1, CTU1, ANXA1, YRDC,
NAP1L4P1, FOXC2, RPL22L1, TREX2, MEAK7, H2AZ1, SERTAD1, RALB, GLTP, PBK, CXCL3, MRTO4, BTG3, SNRPA1, GNG10, ABC13-47488600E17.1, GLRX2, FAM220CP, FXYD5, PABIR2, KRT8P14, PGBD4P8, IRAK1, BUB3, UCN2
